Organism: Homo sapiens
Source: miEAA, NPInter mature

microRNAs (20):
hsa-miR-524-3p, hsa-miR-1205, hsa-miR-15a-3p, hsa-miR-1231, hsa-miR-874-3p, hsa-miR-664a-3p, hsa-miR-525-3p, hsa-miR-625-3p, hsa-miR-1207-3p, hsa-miR-181c-3p, hsa-miR-149-3p, hsa-miR-181a-3p, hsa-miR-181b-5p, hsa-miR-4288, hsa-miR-181d-5p, hsa-miR-493-3p, hsa-miR-4262, hsa-miR-138-2-3p, hsa-miR-760, hsa-miR-632

microRNA set: PLEKHJ1
